Organism: Mus musculus
Source: miEAA, GO Annotations indirect mature

microRNAs (1):
- mmu-miR-223-3p

microRNA set: type B gastrin/cholecystokinin receptor binding (GO:0031741)
